endometrial serous adenocarcinoma
Homo sapiens, Rat Genome Database disease ontology annotations

A uterine corpus cancer that is characterized histologically by papillae with fibrovascular cores, marked nuclear atypia, psammoma bodies and cilia.

Identifier: DOID:5750
Synonyms: PAPILLARY CARCINOMA OF THE CORPUS UTERI; type 2 endometrial cancer; Type 2 endometrial carcinoma; Type II endometrial cancer; type II endometrial carcinoma; UPSC
Parent terms: is a endometrial adenocarcinoma; is a serous cystadenocarcinoma; is a uterine corpus cancer
Evidence codes: IAGP association of genotype and phenotype

Genes annotated directly (2):
- BRCA2 (BRCA2 DNA repair associated): susceptibility, IAGP PMID:16650962
- MSH6 (mutS homolog 6): IAGP from ClinVar PMID:18269114
